# normal vegetative cell population growth (part 2 of 3)

Organism: Schizosaccharomyces pombe
Source: PomBase single-locus phenotype annotations
Further genes annotated only to more specific terms: 724

A cell population phenotype in which a population of cells grows normally (i.e. indistinguishably from wild type) in the vegetative growth phase of the life cycle. Cell population growth refers to an increase in the number of cells in the population as individual cells grow and divide.

Genes whose perturbation gives this phenotype, continued:
- puf2: puf2(712-1065) (partial_amino_acid_deletion, Overexpression, microscopy) PMID:32071154
- rad50: rad50-K1187A (amino_acid_mutation, Not assayed or wild type, cell growth assay) PMID:21441914
- scr1: scr1::ura4+ (disruption, Null, cell growth assay) PMID:9535817
- cfr1: cfr1delta (deletion, cell growth assay) PMID:39540318; cfr1delta (deletion, cell growth assay) PMID:27974503
- myo1: myo1-tail (partial_amino_acid_deletion, Not assayed or wild type, cell growth assay) PMID:11260263; myo1-head (partial_amino_acid_deletion, Not assayed or wild type, cell growth assay) PMID:11260263; myo1-S361A (amino_acid_mutation, Not assayed or wild type, cell growth assay) PMID:19808887; 3 more
- acp1: acp1+ (wild_type, Overexpression, cell growth assay) PMID:16866873; acp1delta (deletion, cell growth assay) PMID:31927482
- npr3: npr3delta (deletion, cell growth assay) PMID:26689777
- par2: par2delta (deletion, cell growth assay) PMID:10757751
- pdb1: agg1-45 (unknown, cell growth assay) PMID:7851743; agg1-36 (unknown, cell growth assay) PMID:7851743; agg1-32 (unknown, cell growth assay) PMID:7851743
- snR33: snR33delta (deletion, cell growth assay) PMID:15716270
- pmt3: pmt3-KallR (amino_acid_mutation, Not assayed or wild type, cell growth assay) PMID:41330900; pmt3-His6SUMO-L109K (amino_acid_mutation, Not assayed or wild type, cell growth assay) PMID:26537787
- hhp2: hhp2-K41R (amino_acid_mutation, Not assayed or wild type, cell growth assay) PMID:29742018; hhp2-K41R (amino_acid_mutation, Not assayed or wild type, cell growth assay) PMID:39387272; hhp2delta (deletion, cell growth assay) PMID:29742018; 3 more
- sty1: sty1delta (deletion, cell growth assay) PMID:9585505
- sre1: sre1delta (deletion, cell growth assay) PMID:16537923
- wpl1: wpl1delta (deletion, cell growth assay) PMID:21300781
- pin1: pin1delta (deletion, cell growth assay) PMID:32282918
- rna14: rna14-A394E (amino_acid_mutation, Not assayed or wild type, cell growth assay) PMID:30076928
- wtf7: wtf7-GFP::GBP-DUB (other, Ectopic, cell growth assay) PMID:38097609
- rrp6: rrp6delta (deletion, cell growth assay) PMID:24945319
- spa2: spa2delta (deletion, cell growth assay) PMID:26702831
- rhp18: rhp18delta (deletion, cell growth assay) PMID:38718864
- pck2: pck2delta (deletion, cell growth assay) PMID:39540318; pck2delta (deletion, cell growth assay) PMID:11263963
- ppn1: ppn1delta (deletion, cell growth assay) PMID:41974504
- sgo1: sgo1delta (deletion, cell growth assay) PMID:14730319
- ubp8: ubp8delta (deletion, cell growth assay) PMID:38718864
- snR42: snR42delta (deletion, cell growth assay) PMID:15716270
- seh1: seh1delta (deletion, cell growth assay) PMID:33534698
- gpt1: gpt1delta (deletion, cell growth assay) PMID:9813085; gpt1delta (deletion, cell growth assay) PMID:8631292
- png2: png2delta (deletion, cell growth assay) PMID:17450151
- mok14: mok14delta (deletion, cell growth assay) PMID:16420355
- kcs1: kcs1-E834K (amino_acid_mutation, Not assayed or wild type, cell growth assay) PMID:38133430; kcs1-R332T (amino_acid_mutation, Not assayed or wild type, cell growth assay) PMID:38133430; kcs1-L338R (amino_acid_mutation, Not assayed or wild type, cell growth assay) PMID:38133430
- cdc13: cdc13+ (wild_type, Overexpression, microscopy) PMID:26527280; cdc13-117 (amino_acid_mutation, Not assayed or wild type, cell growth assay) PMID:22768388; cdc13-HPM (amino_acid_mutation, Not assayed or wild type, cell growth assay) PMID:32084401
- cdc24: cdc24-81 (unknown, Not assayed or wild type, cell growth assay) PMID:18667534; cdc24-ts (amino_acid_mutation, Not assayed or wild type, cell growth assay) PMID:27729451
- myo2: myo2deltaIQ1 (partial_amino_acid_deletion, Not assayed or wild type, cell growth assay) PMID:11942609; myo2deltaIQ2 (partial_amino_acid_deletion, Not assayed or wild type, cell growth assay) PMID:11942609; myo2deltaIQ2 (partial_amino_acid_deletion, Not assayed or wild type, cell growth assay) PMID:11056543; 3 more
- hht3: hht3delta (deletion, cell growth assay) PMID:32152323
- trx2: trx2-T2-CS (amino_acid_mutation, Not assayed or wild type, cell growth assay) PMID:18849471; trx2delta (deletion, cell growth assay) PMID:28640807; trx2-T2-SS (amino_acid_mutation, Not assayed or wild type, cell growth assay) PMID:18849471
- gst2: gst2delta (deletion, cell growth assay) PMID:36174923
- ght8: ght8delta (deletion, cell growth assay) PMID:35781263
- wtf14 (wtf element Wtf14): wtf14-GFP::GBP-DUB (other, Ectopic, cell growth assay) PMID:38097609
- dis1: dis1delta (deletion, cell growth assay) PMID:31427431; dis1-288 (unknown, Not assayed or wild type, cell growth assay) PMID:26510788
- dfp1: him1-delta177-222 (partial_amino_acid_deletion, Not assayed or wild type, cell growth assay) PMID:11402029; him1-delta154-222 (partial_amino_acid_deletion, Not assayed or wild type, cell growth assay) PMID:11402029; him1-delta154-194 (partial_amino_acid_deletion, Not assayed or wild type, cell growth assay) PMID:11402029; 2 more
- mis6: mis6-302 (amino_acid_mutation, Not assayed or wild type, cell growth assay) PMID:23267073
- gas2: gas2delta (deletion, cell growth assay) PMID:38511077
- ccp1: ccp1delta (deletion, cell growth assay) PMID:29899117
- tsc1: tsc1delta (deletion, cell growth assay) PMID:23813957
- mok12: mok12delta (deletion, cell growth assay) PMID:16420355
- fep1: fep1delta (deletion, cell growth assay) PMID:26152587
- ate1: ate1delta (deletion, cell growth assay) PMID:32435206
- rho2 (Rho family GTPase Rho2): rho2delta (deletion, cell growth assay) PMID:39540318
- cap1: cap1-513-551 (partial_amino_acid_deletion, Not assayed or wild type, cell growth assay) PMID:1550959; cap1delta::ura4+ (partial_amino_acid_deletion, Not assayed or wild type, cell growth assay) PMID:1550959
- top1: top1-701 (unknown, Not assayed or wild type, cell growth assay) PMID:2839305
- vtc4: vtc4delta (deletion, cell growth assay) PMID:35012333; vtc4-Y22A,K26A,K30A (amino_acid_mutation, Not assayed or wild type, cell growth assay) PMID:35012333; vtc4-R262A,R264A (amino_acid_mutation, Not assayed or wild type, cell growth assay) PMID:35012333
- pat1: pat1-hmt8 (unknown, Not assayed or wild type, cell growth assay) PMID:29330317; pat1-NES (fusion_or_chimera, Not assayed or wild type, cell growth assay) PMID:41298081; pat1-114 (amino_acid_mutation, Not assayed or wild type, cell growth assay) PMID:3870979; 2 more
- crn1: crn1delta (deletion, cell growth assay) PMID:11231572
- gsf1: gsf1-AAD-1 (unknown, Not assayed or wild type, Other) PMID:9973368; gsf1-AAD-1 (unknown, Not assayed or wild type, cell growth assay) PMID:9973368; gsf1delta (deletion, Other) PMID:23311928
- snR94: snR94delta (deletion, cell growth assay) PMID:15716270
- cdc8: cdc8-27 (amino_acid_mutation, Not assayed or wild type, cell growth assay) PMID:20110347; cdc8-27 (amino_acid_mutation, Not assayed or wild type, cell growth assay) PMID:15743909; cdc8+ (wild_type, Overexpression, cell growth assay) PMID:19244341
- plb1: plb1-98 (amino_acid_mutation, Not assayed or wild type, cell growth assay) PMID:38424265; plb1delta (deletion, cell growth assay) PMID:38424265
- SPOM_SPCC320.08: qtp1delta (deletion, transcript expression level) PMID:40526720
- bdf1: bdf1delta (deletion, cell growth assay) PMID:35194019; bdf1delta (deletion, cell growth assay) PMID:22095079
- par1: par1delta (deletion, cell growth assay) PMID:10757751
- ubr11: ubr11delta (deletion, cell growth assay) PMID:24497846
- pof3: pof3delta (deletion, cell growth assay) PMID:16997270
- rhs1: rhs1delta (deletion, cell growth assay) PMID:38269097
- itr2: itr2-IM49 (unknown, Not assayed or wild type, cell growth assay) PMID:9560432
- gdt1: gdt1delta (deletion, cell growth assay) PMID:42742843
- aps1: aps1-E89A,E93A (amino_acid_mutation, Not assayed or wild type, cell growth assay) PMID:38940614; aps1delta (deletion, cell growth assay) PMID:38899862; aps1delta (deletion, cell growth assay) PMID:38940614; 2 more
- dak2: dak2delta (deletion, cell growth assay) PMID:20396879
- fft3 (protein Fft3): fft3delta (deletion, cell growth assay) PMID:28218250
- cki2: cki2::ura4+ (disruption, Null, cell growth assay) PMID:8163505; cki2delta351 (partial_amino_acid_deletion, Not assayed or wild type, cell growth assay) PMID:8163505
- lsd2: lsd2-ao (amino_acid_mutation, Not assayed or wild type, cell growth assay) PMID:17371846; lsd2-KK-823-AA (amino_acid_mutation, Not assayed or wild type, cell growth assay) PMID:17434129
- cts1: cts1-hmt6 (unknown, Not assayed or wild type, cell growth assay) PMID:29330317
- prp2: prp2-F476A,Y479A (amino_acid_mutation, Not assayed or wild type, cell growth assay) PMID:15548596; prp2-W135F (amino_acid_mutation, Not assayed or wild type, cell growth assay) PMID:15548596; prp2-H423A (amino_acid_mutation, Not assayed or wild type, cell growth assay) PMID:14730023; 3 more
- rga4: rga4+ (wild_type, Overexpression, cell growth assay) PMID:11737264
- egt2: egt2delta (deletion, cell growth assay) PMID:24828577
- atg8: atg8delta (deletion, cell growth assay) PMID:37553386
- sol1: sol1delta (deletion, cell growth assay) PMID:38899862
- sdh3: sdh3delta (deletion, cell growth assay) PMID:37164017
- tor2: tor2-13 (amino_acid_mutation, Not assayed or wild type, cell growth assay) PMID:39010328; tor2-ts6 (amino_acid_mutation, Not assayed or wild type, cell growth assay) PMID:33574613; tor2-ts6 (amino_acid_mutation, Not assayed or wild type, cell growth assay) PMID:39010328; 1 more
- cnp1: GFP-cnp1 (fusion_or_chimera, Not assayed or wild type, cell growth assay) PMID:18077559
- gga22: gga22delta (deletion, cell growth assay) PMID:27974503
- prp22: prp22-DAmP (fusion_or_chimera, Not assayed or wild type, cell growth assay) PMID:28446597
- cid1: cid1delta (deletion, cell growth assay) PMID:39333464
- trs1: ths1-hmt (unknown, Not assayed or wild type, cell growth assay) PMID:29330317
- clp1: clp1delta (deletion, cell growth assay) PMID:26702831
- gas4 (1,3-beta-glucanosyltransferase Gas4): gas4delta (deletion, cell growth assay) PMID:38511077
- pol1: pol1-R472A (amino_acid_mutation, Not assayed or wild type, cell growth assay) PMID:9693370; pol1-S471A (amino_acid_mutation, Not assayed or wild type, cell growth assay) PMID:9693370; swi7-1 (amino_acid_mutation, Not assayed or wild type, cell growth assay) PMID:30759238; 2 more
- dis2: dis2delta (deletion, cell growth assay) PMID:32282918; dis2+ (wild_type, Overexpression, cell growth assay) PMID:2170029
- scd2: scd2delta (deletion, cell growth assay) PMID:7923372
- cdm1: cdm1delta (deletion, cell growth assay) PMID:9799358; cdm1+ (wild_type, Overexpression, cell growth assay) PMID:9799358
- wtf11 (wtf element Wtf11): wtf11-GFP::GBP-DUB (other, Ectopic, cell growth assay) PMID:38097609
- wtf20: wtf20-GFP::GBP-DUB (other, Ectopic, cell growth assay) PMID:38097609
- cut6: cut6+ (wild_type, Overexpression, cell growth assay) PMID:27687771
- fil1: fil1delta (deletion, cell growth assay) PMID:29432178; fil1delta (deletion, cell growth assay) PMID:26152587
- arp3: arp3-c1 (amino_acid_mutation, Not assayed or wild type, cell growth assay) PMID:15743909
- cis4: cis4-1 (unknown, Not assayed or wild type, cell growth assay) PMID:24454826
- drc1: drc1-CD5D (amino_acid_mutation, Not assayed or wild type, cell growth assay) PMID:11937031; drc1-CD5E (amino_acid_mutation, Not assayed or wild type, cell growth assay) PMID:11937031; drc1-T60A (amino_acid_mutation, Not assayed or wild type, cell growth assay) PMID:11937031; 5 more
- pho7: pho7-R323A-TAP (amino_acid_mutation, Not assayed or wild type, cell growth assay) PMID:30212894; pho7-Q287A-TAP (amino_acid_mutation, Not assayed or wild type, cell growth assay) PMID:30212894; pho7-Y335F (amino_acid_mutation, Not assayed or wild type, cell growth assay) PMID:31010807; 11 more
- pmp1: pmp1delta (deletion, cell growth assay) PMID:9427748
- sla1: sla1delta (deletion, cell growth assay) PMID:9404894; sla1delta (deletion, cell growth assay) PMID:28977649
- rgf2: rgf2delta (deletion, cell growth assay) PMID:19189958
- rhn1: rhn1delta (deletion, cell growth assay) PMID:24945319; rhn1delta (deletion, cell growth assay) PMID:22912768
- acb1: acb1delta (deletion, cell growth assay) PMID:35658118
- swd22: swd22delta (deletion, cell growth assay) PMID:24945319
- mug135: tdk1delta (deletion, cell growth assay) PMID:39485795
- snu32: snu32+ (wild_type, Overexpression, cell growth assay) PMID:18522942
- git5 (G protein beta subunit Git5): git5delta (deletion, cell growth assay) PMID:8804400
- mga2: mga2delta (deletion, cell growth assay) PMID:42562571
- rdi1: rdi1delta (deletion, cell growth assay) PMID:25837586
- raf1: raf1delta (deletion, cell growth assay) PMID:23267073; raf1-H493A (amino_acid_mutation, Not assayed or wild type, cell growth assay) PMID:24449894; raf1-E388A,K389A (amino_acid_mutation, Not assayed or wild type, cell growth assay) PMID:24449894
- tpz1: tpz1-K242R (amino_acid_mutation, Not assayed or wild type, cell growth assay) PMID:24925530
- rfp1: rfp1delta (deletion, cell growth assay) PMID:27398807
- tgp1 (plasma membrane glycerophosphodiester transmembrane transporter): tgp1delta (deletion, cell growth assay) PMID:38940614
- gcn5: gcn5delta (deletion, cell growth assay) PMID:38718864
- brc1: brc1delta (deletion, cell growth assay) PMID:28922417
- SPOM_SPBC887.17: SPBC887.17delta (deletion, cell growth assay) PMID:40402811
- yox1: yox1delta (deletion, cell growth assay) PMID:19714215
- moe1: moe1delta (deletion, cell growth assay) PMID:12553909
- hrq1: hrq1-CDTdelta (partial_amino_acid_deletion, Overexpression, cell growth assay) PMID:22064477; hrq1delta (deletion, cell growth assay) PMID:22064477
- frp1: frp1delta (deletion, cell growth assay) PMID:35657410
- ypa2: ypa2delta (deletion, cell growth assay) PMID:27398807
- gtr2: gtr2delta (deletion, cell growth assay) PMID:26689777
- rtn1: rtn1delta (deletion, cell growth assay) PMID:8873452
- pom1: pom1delta (deletion, cell growth assay) PMID:39156640
- nda3: nda3-KM311 (amino_acid_mutation, Not assayed or wild type, cell growth assay) PMID:15743909; nda3-TB101 (amino_acid_mutation, Not assayed or wild type, cell growth assay) PMID:33925026
- pap1: pap1delta (deletion, cell growth assay) PMID:9585505
- seb1: seb1-G476S (amino_acid_mutation, Not assayed or wild type, cell growth assay) PMID:38940614
- cdc18: cdc18-K46 (unknown, Not assayed or wild type, cell growth assay) PMID:9353247; cdc18-K46 (unknown, Not assayed or wild type, cell growth assay) PMID:18667534
- cdc17: cdc17-Ndelta65 (partial_amino_acid_deletion, Overexpression, cell growth assay) PMID:14752051; cdc17-Ndelta31 (partial_amino_acid_deletion, Overexpression, cell growth assay) PMID:14752051; cdc17-Ndelta125 (partial_amino_acid_deletion, Overexpression, cell growth assay) PMID:14752051; 3 more
- chk1: chk1delta (deletion, cell growth assay) PMID:38718864; chk1delta (deletion, cell growth assay) PMID:18667534
- ibp1: ibp1delta (deletion, cell growth assay) PMID:14508607
- mok11 (cell wall alpha-1,3-glucan synthase Mok11): mok11delta (deletion, cell growth assay) PMID:16420355
- sec3: sec3-913 (amino_acid_mutation, Not assayed or wild type, cell growth assay) PMID:22891673
- sgf11: sgf11-R85A (amino_acid_mutation, Not assayed or wild type, cell growth assay) PMID:38718864; sgf11-Q64* (partial_amino_acid_deletion, Not assayed or wild type, cell growth assay) PMID:38718864; sgf11delta (deletion, cell growth assay) PMID:38718864
- rlc1: rlc1-N1delta (partial_amino_acid_deletion, Not assayed or wild type, cell growth assay) PMID:15504913; rlc1-N2delta (amino_acid_deletion_and_mutation, Not assayed or wild type, cell growth assay) PMID:15504913
- ght3: ght3delta (deletion, cell growth assay) PMID:35781263
- pcf1: pcf1delta (deletion, cell growth assay) PMID:18761674
- stn1: stn1-75 (amino_acid_mutation, Not assayed or wild type, cell growth assay) PMID:24925530; stn1-226 (amino_acid_mutation, Not assayed or wild type, cell growth assay) PMID:29774234; stn1-195 (amino_acid_mutation, Not assayed or wild type, cell growth assay) PMID:29774234
- pho1: pho1-118 (unknown, cell growth assay) PMID:3447747
- cox6: cox6delta (deletion, cell growth assay) PMID:37164017
- tea2: tea2delta (deletion, microscopy) PMID:11018050
- apm3 (AP-3 adaptor complex subunit Apm3): apm3delta (deletion, cell growth assay) PMID:27974503
- rds1: rds1delta (deletion, cell growth assay) PMID:7565608
- rqh1: rqh1delta (deletion, cell growth assay) PMID:38718864
- hsk1: hsk1-89 (amino_acid_mutation, Not assayed or wild type, cell growth assay) PMID:22024164; hsk1-89 (amino_acid_mutation, Not assayed or wild type, cell growth assay) PMID:21099360; hsk1-89 (amino_acid_mutation, Not assayed or wild type, cell growth assay) PMID:11402029; 1 more
- hem12: hem12delta (deletion, cell growth assay) PMID:28377506
- nse1: nse1-deltaRING (partial_amino_acid_deletion, Not assayed or wild type, cell growth assay) PMID:18667531; nse1-C199S (amino_acid_mutation, Not assayed or wild type, cell growth assay) PMID:21976700; nse1-C216S (amino_acid_mutation, Not assayed or wild type, cell growth assay) PMID:21976700; 2 more
- nup211 (nucleoporin nup211): nup211-(1709-1837)-KRQ-AAA (amino_acid_deletion_and_mutation, Overexpression, cell growth assay) PMID:41974504; nup211-(1352-1708) (partial_amino_acid_deletion, Overexpression, cell growth assay) PMID:41974504; nup211-Cdelta275 (partial_amino_acid_deletion, Not assayed or wild type, cell growth assay) PMID:41974504; 6 more
- plc1: plc1-A859V (amino_acid_mutation, Not assayed or wild type, cell growth assay) PMID:38133430; plc1-P708L (amino_acid_mutation, Not assayed or wild type, cell growth assay) PMID:38133430
- swr1: swr1delta (deletion, cell growth assay) PMID:28446597
- cid13: cid13delta (deletion, cell growth assay) PMID:12062100
- ppr2 (PPR repeat-containing protein Ppr2): ppr2delta (deletion, cell growth assay) PMID:27886462
- hrd1: hrd1delta (deletion, cell growth assay) PMID:24497846
- rad3: rad3delta (deletion, cell growth assay) PMID:39387272; rad3delta (deletion, cell growth assay) PMID:38718864; rad3-A2217V (amino_acid_mutation, Not assayed or wild type, cell growth assay) PMID:19205745
- mal3: mal3-Q89R (amino_acid_mutation, Not assayed or wild type, cell growth assay) PMID:22134091
- fim1: fim1delta (deletion, cell growth assay) PMID:11294907; fim1-A1 (partial_amino_acid_deletion, Overexpression, cell growth assay) PMID:11694585
- sib1: sib1delta (deletion, cell growth assay) PMID:16502473
- cdc7: cdc7-i10 (partial_amino_acid_deletion, Not assayed or wild type, cell growth assay) PMID:12354095; cdc7-24 (unknown, Not assayed or wild type, cell growth assay) PMID:12354095; cdc7-PD32 (unknown, Not assayed or wild type, cell growth assay) PMID:10924454; 5 more
- ght1 (plasma membrane high-affinity glucose:proton symporter Ght1): ght1delta (deletion, cell growth assay) PMID:35781263
- mip1: mip1-R113A (amino_acid_mutation, Not assayed or wild type, cell growth assay) PMID:34499159; mip1-R358A (amino_acid_mutation, Not assayed or wild type, cell growth assay) PMID:38269097; mip1-R358A (amino_acid_mutation, Not assayed or wild type, cell growth assay) PMID:34499159; 4 more
- ypt71: ypt71delta (deletion, cell growth assay) PMID:28656962
- arc5: arc5-R4E (amino_acid_mutation, Not assayed or wild type, cell growth assay) PMID:18640983
- dbl2: dbl2delta (deletion, cell growth assay) PMID:27304859; dbl2delta (deletion, cell growth assay) PMID:33511417
- snR93: snR93delta (deletion, cell growth assay) PMID:15716270
- pcf3: pcf3delta (deletion, cell growth assay) PMID:18761674
- cdc25 (protein tyrosine phosphatase Cdc25): cdc25-22 (amino_acid_mutation, Not assayed or wild type, cell growth assay) PMID:22768388
- trm7: trm7+ (wild_type, Knockdown, cell growth assay) PMID:25404562
- gpd2 (glycerol-3-phosphate dehydrogenase Gpd2): gpd2delta (deletion, cell growth assay) PMID:8704325
- txc1 (poteasome interacting protein Txc1): txc1delta (deletion, cell growth assay) PMID:21091378
- emp46: emp43delta (deletion, cell growth assay) PMID:41203586
- ubp3: ubp3delta (deletion, cell growth assay) PMID:24497846
- pac1: pac1+ (wild_type, Overexpression, cell growth assay) PMID:1989884
- sld3: sld3-N4A (amino_acid_mutation, Not assayed or wild type, cell growth assay) PMID:21593208; sld3-4A636 (amino_acid_mutation, Not assayed or wild type, cell growth assay) PMID:21593208; sld3-4A698 (amino_acid_mutation, Not assayed or wild type, cell growth assay) PMID:21593208; 6 more
- alg6 (glucosyltransferase Alg6): alg6delta (deletion, cell growth assay) PMID:9813085
- trm1: trm1delta (deletion, cell growth assay) PMID:28977649
- hos2: hos2delta (deletion, cell growth assay) PMID:11884604
- vrp1: vrp1delta (deletion, cell growth assay) PMID:16087707
- pcf2: pcf2delta (deletion, cell growth assay) PMID:18761674
- rng2: rng2-12D (amino_acid_mutation, Not assayed or wild type, cell growth assay) PMID:33131769; rng2-12A (amino_acid_mutation, Not assayed or wild type, cell growth assay) PMID:33131769; rng2-pdeltaGRD (partial_amino_acid_deletion, Not assayed or wild type, cell growth assay) PMID:23615450
- pqr1: spx1-C394A,C397A (amino_acid_mutation, Not assayed or wild type, cell growth assay) PMID:35012333; spx1-Y26A,K30A,K34A (amino_acid_mutation, Not assayed or wild type, cell growth assay) PMID:35012333; spx1-C374A,C377A (amino_acid_mutation, Not assayed or wild type, cell growth assay) PMID:35012333; 3 more
- hsp90: hsp90-G84C (amino_acid_mutation, Not assayed or wild type, cell growth assay) PMID:7813446; hsp90-E34A (amino_acid_mutation, Not assayed or wild type, cell growth assay) PMID:37120429; git10-201 (amino_acid_mutation, Not assayed or wild type, cell growth assay) PMID:18430926

Identifier: FYPO:0001357
Synonyms: vegetative population growth normal
Parent terms: is a normal cell population growth; is a vegetative cell population growth phenotype; is a viable vegetative cell population
Child terms with annotated genes: normal growth on ammonia nitrogen source (2); normal growth on proline nitrogen source (4); normal cell population growth at high temperature (142); normal growth on nickel cation (4); normal growth on lead ion (2); normal growth on bismuth (1); normal growth on methyl methanesulfonate (126); normal growth on mercaptoethanol (1); normal growth on sodium dodecyl sulfate (6); normal growth on ethanol (3); normal growth on sorbitol (52); normal growth on hydrogen peroxide (44); normal growth on hydroxyurea (136); normal growth on thiabendazole (101); normal growth during cellular response to UV (121); normal growth on mevastatin (1); normal growth on miconazole (24); normal growth on amphotericin B (19); normal growth on actinomycin D (2); normal growth on calcium (22); normal growth during cellular response to osmotic stress (40); normal growth on cisplatin (41); normal growth on dithiothreitol (6); normal growth on papulacandin B (4); normal growth on CCCP (1); normal growth on Gentian violet (1); normal growth on amiloride (1); normal growth on methylamine (1); normal growth on glucose carbon source (322); normal growth on fructose carbon source (2); normal growth on sucrose carbon source (3); normal growth on maltose carbon source (7); normal growth on cell wall-degrading enzymes (13); normal growth on cycloheximide (16); normal growth on cadmium (19); normal growth on staurosporine (8); normal growth on tert-butyl hydroperoxide (5); normal growth on diamide (6); normal growth on anisomycin (2); normal growth on glycerol carbon source (24); normal growth on erythromycin (1); normal growth on trichodermin (1); normal growth on antimycin A (21); normal growth on tetracycline (1); normal growth on chloramphenicol (1); normal growth during cellular response to freezing (3); normal growth on tacrolimus (10); normal growth on caffeine (32); normal growth on leptomycin B (2); normal growth on L-thialysine (1); normal growth on L-canavanine (11); normal growth on dipeptide nitrogen source (3); normal growth on tetrapeptide nitrogen source (2); normal growth on leucine nitrogen source (1); normal growth on glutathione (1); normal growth on carbendazim (19); normal growth on benomyl (3); normal growth on brefeldin A (2); normal growth on 4-nitroquinoline N-oxide (14); normal growth on camptothecin (90)
